Metastatic Breast Carcinoma
Homo sapiens, DisGeNET, all sources

UMLS: C4723838
Class: Neoplastic Process

Score below 0.1, mostly text-mined (61):
- ERBB2 (erb-b2 receptor tyrosine kinase 2)
- IL2 (interleukin 2)
- BCL2 (BCL2 apoptosis regulator)
- CDKN2A (cyclin dependent kinase inhibitor 2A)
- ESR1 (estrogen receptor 1)
- F3 (coagulation factor III, tissue factor)
- GATA3 (GATA binding protein 3)
- ACTB (actin beta)
- BRCA1 (BRCA1 DNA repair associated)
- MAPK14 (mitogen-activated protein kinase 14)
- CSF2 (colony stimulating factor 2)
- CTAA1 (cataract, anterior polar 1)
- CYP19A1 (cytochrome P450 family 19 subfamily A member 1)
- ECM1 (extracellular matrix protein 1)
- EGF (epidermal growth factor)
- ERBB3 (erb-b2 receptor tyrosine kinase 3)
- HSD17B1 (hydroxysteroid 17-beta dehydrogenase 1)
- IGF2 (insulin like growth factor 2)
- IL4 (interleukin 4)
- KRT1 (keratin 1)
- LEP (leptin)
- LNPEP (leucyl and cystinyl aminopeptidase)
- EPCAM (epithelial cell adhesion molecule)
- SCGB2A2 (secretoglobin family 2A member 2)
- MMP11 (matrix metallopeptidase 11)
- CD200 (CD200 molecule)
- PAEP (progestagen associated endometrial protein)
- PGR (progesterone receptor)
- SERPINB6 (serpin family B member 6)
- POMC (proopiomelanocortin)
- PTPN9 (protein tyrosine phosphatase non-receptor type 9)
- PTPRF (protein tyrosine phosphatase receptor type F)
- RPE65 (retinoid isomerohydrolase RPE65)
- S100A8 (S100 calcium binding protein A8)
- SPP1 (secreted phosphoprotein 1)
- SYP (synaptophysin)
- TACR2 (tachykinin receptor 2)
- TACR1 (tachykinin receptor 1)
- TAT (tyrosine aminotransferase)
- TOP2A (DNA topoisomerase II alpha)
- UGCG (UDP-glucose ceramide glucosyltransferase)
- UVRAG (UV radiation resistance associated)
- PAX8 (paired box 8)
- TP63 (tumor protein p63)
- HACD1 (3-hydroxyacyl-CoA dehydratase 1)
- CAP1 (cyclase associated actin cytoskeleton regulatory protein 1)
- SORBS1 (sorbin and SH3 domain containing 1)
- HPSE (heparanase)
- CKAP4 (cytoskeleton associated protein 4)
- ADAMTS8 (ADAM metallopeptidase with thrombospondin type 1 motif 8)
- RHOBTB2 (Rho related BTB domain containing 2)
- SATB2 (SATB homeobox 2)
- BRD4 (bromodomain containing 4)
- BRMS1 (BRMS1 transcriptional repressor and anoikis regulator)
- FOXP3 (forkhead box P3)
- FTO (FTO alpha-ketoglutarate dependent dioxygenase)
- NLRX1 (NLR family member X1)
- NPNT (nephronectin)
- IL31 (interleukin 31)
- MIR34A (microRNA 34a)
- H3P10 (H3 histone pseudogene 10)
